# large lymphoid organs

Organism: Mus musculus (genes given as human orthologs)
Source: Harmonizome dataset MPO Gene-Phenotype Associations
Set type: phenotype
Association: gene-phenotype associations from phenotyping studies of knockout mice
Measurement: association by various assays depending on phenotype

increased size of lymphatic tissues (Mammalian Phenotype Ontology, MP_0002220)

Genes (26):
CDKN2B CDKN2C CHD2 CSF2 ELF4 FAS FASLG FEN1 FOXO3 HMGA1 IL12RB2 IL2RA KMT2A MTUS1 OTUD7B PELI1 PPM1D PTEN PTPRCAP RC3H1 SHARPIN TBK1 TINF2 TOM1L2 TRAF3IP2
UNG

Link: http://www.informatics.jax.org/searches/Phat.cgi?id=MP:0002220
